Organism: Saccharomyces cerevisiae S288C
Source: Gene Ontology annotations
Aspect: biological process
Evidence codes: IBA biological aspect of ancestor; IDA direct assay; IEA electronic annotation; IGI genetic interaction; IMP mutant phenotype; NAS non-traceable author statement

Genes annotated directly (15):
- GMC2 (Gmc2p): involved in, IMP PMID:23326245
- MMS21 (SUMO ligase MMS21): involved in, IBA; IEA
- SLX8 (SUMO-targeted ubiquitin ligase complex subunit SLX8): involved in, IGI with UBC9 PMID:16387868; IGI with UBA2 PMID:16387868; IGI with SMT3 PMID:16387868; IGI with NFI1 PMID:16387868; 2 more
- NFI1 (SUMO ligase NFI1): involved in, IDA (has input CDC3) PMID:12761287; IMP (has input SIR4) PMID:22345352; IMP (has input SIR3) PMID:22345352; IMP (has input YKU80) PMID:22345352; 8 more
- SIZ1 (SUMO ligase SIZ1): involved in, IMP PMID:11587849; IDA (has input RSP5) PMID:23443663; IDA (has input CSE4) PMID:26960795; IGI with NFI1 (has input CSE4) PMID:26960795; 2 more
- SMT3 (SUMO family protein SMT3): involved in, IDA PMID:9312010; IBA
- WSS1 (metalloendopeptidase WSS1): involved in, IGI with SMT3 PMID:11606525; IDA PMID:26349035
- CST9 (SUMO ligase CST9): involved in, IDA PMID:16847351; IMP PMID:16847351; NAS PMID:24098146
- AOS1 (E1 ubiquitin-activating protein AOS1): involved in, NAS PMID:20164921; IDA PMID:9312010; IBA
- SPO22 (Spo22p): involved in, NAS PMID:24098146
- ZIP2 (Zip2p): involved in, NAS PMID:24098146
- UBC9 (E2 SUMO-conjugating protein UBC9): involved in, IDA PMID:9341106; IMP PMID:9341106; IDA PMID:9435231; IMP PMID:9435231; 2 more
- SPO16 (Spo16p): involved in, NAS PMID:24098146
- UBA2 (E1 ubiquitin-activating protein UBA2): involved in, NAS PMID:20164921; IDA PMID:9312010; IMP PMID:9312010; IEA; 1 more
- APJ1 (Apj1p): involved in, IGI with SLX5 PMID:23329686

Complexes and other annotated entities (2):
- SUMO activating enzyme complex: involved in, NAS PMID:20164921
- Synapsis initiation complex: involved in, NAS PMID:24098146

GO term: protein sumoylation
The process in which a SUMO protein (small ubiquitin-related modifier) is conjugated to a target protein via an isopeptide bond between the carboxy-terminus of SUMO with an epsilon-amino group of a lysine residue of the target protein.
Identifier: GO:0016925
Synonyms: protein sumolation; small ubiquitin-related protein 1 conjugation; SUMO-protein conjugation; sumoylation
Parent terms: is a peptidyl-lysine modification; is a protein modification by small protein conjugation
